# K-252A

Organism: Homo sapiens
Source: Probes & Drugs

Targets (26):
- CAMKK2 (calcium/calmodulin dependent protein kinase kinase 2): biochemical pActivity 8.74
- CCND1 (cyclin D1): biochemical pActivity 7.52
- CCNE1 (cyclin E1): biochemical pActivity 6.58
- CCNE2 (cyclin E2): biochemical pActivity 6.58
- CDK2 (cyclin dependent kinase 2): biochemical pActivity 6.58
- CDK4 (cyclin dependent kinase 4): biochemical pActivity 7.52
- CHRM1 (cholinergic receptor muscarinic 1): allosteric modulator; biochemical pActivity 5.1
- DAPK3 (death associated protein kinase 3): biochemical pActivity 6.44
- KDR (kinase insert domain receptor): biochemical pActivity 7.37
- LATS1 (large tumor suppressor kinase 1): inhibitor; biochemical pActivity 7.17
- MAP3K10 (mitogen-activated protein kinase kinase kinase 10): biochemical pActivity 7.35
- MAP3K11 (mitogen-activated protein kinase kinase kinase 11): biochemical pActivity 7.89
- MAP3K9 (mitogen-activated protein kinase kinase kinase 9): biochemical pActivity 7.66
- MYLK (myosin light chain kinase): biochemical pActivity 7.77
- NTRK1 (neurotrophic receptor tyrosine kinase 1): inhibitor; biochemical pActivity 7.89
- PRKCA (protein kinase C alpha): biochemical pActivity 6.6
- PRKCB (protein kinase C beta): biochemical pActivity 6.6
- PRKCD (protein kinase C delta): biochemical pActivity 6.6
- PRKCE (protein kinase C epsilon): biochemical pActivity 6.6
- PRKCG (protein kinase C gamma): biochemical pActivity 6.6
- PRKCH (protein kinase C eta): biochemical pActivity 6.6
- PRKCI (protein kinase C iota): biochemical pActivity 6.6
- PRKCQ (protein kinase C theta): biochemical pActivity 6.6
- PRKCZ (protein kinase C zeta): biochemical pActivity 6.6
- PRKD1 (protein kinase D1): biochemical pActivity 6.6
- PRKD3 (protein kinase D3): biochemical pActivity 6.6
